Organism: Canis lupus familiaris
Source: Gene Ontology annotations
Aspect: cellular component
Evidence codes: IBA biological aspect of ancestor; IEA electronic annotation

Genes annotated directly (5):
- RUVBL1 (RuvB like AAA ATPase 1): part of, IBA; IEA
- PIH1D2 (PIH1 domain containing 2): part of, IBA; IEA
- PIH1D1 (PIH1 domain containing 1): part of, IEA
- RUVBL2 (RuvB like AAA ATPase 2): part of, IBA; IEA
- RPAP3 (RNA polymerase II associated protein 3): part of, IEA

GO term: R2TP complex
A highly conserved protein complex comprised of two ATP-dependent DNA helicases (Rvb1p and Rvb2p in yeast, Pontin52 and Reptin52 in humans), Pih1p in yeast or PIH1D1 in humans, and Tah1 in yeast or RPAP3 in humans. The complex associates with Hsp90 and is thought to have a role in assembly of large protein or protein/nucleic acid complexes. In this role it is involved in multiple processes such as box C/D snoRNP biogenesis, phosphatidylinositol-3 kinase-related protein kinase (PIKK) signaling, RNA polymerase II assembly, and others.
Identifier: GO:0097255
Parent terms: is a protein-containing complex
